embryonic organ development
Homo sapiens, Gene Ontology annotations

Development, taking place during the embryonic phase, of a tissue or tissues that work together to perform a specific function or functions. Development pertains to the process whose specific outcome is the progression of a structure over time, from its formation to the mature structure. Organs are commonly observed as visibly distinct structures, but may also exist as loosely associated clusters of cells that work together to perform a specific function or functions.

Identifier: GO:0048568
Synonyms: embryonic organogenesis
Parent terms: is a animal organ development; part of embryo development
Child terms with annotated genes: embryonic placenta development (26); notochord development (7); embryonic camera-type eye development (19); embryonic heart tube development (56); embryonic hemopoiesis (17); embryonic organ morphogenesis (155); embryonic digestive tract development (21); labyrinthine layer blood vessel development (5); embryonic lung development (2); embryonic liver development (1); embryonic brain development (11)
Aspect: biological process
Evidence codes: IBA biological aspect of ancestor; IEA electronic annotation; IEP expression pattern; IMP mutant phenotype; ISS sequence or structural similarity

Genes annotated directly (7):
- BMPR1A (bone morphogenetic protein receptor type 1A): involved in, ISS
- FGFR2 (fibroblast growth factor receptor 2): involved in, ISS
- GDNF (glial cell derived neurotrophic factor): involved in, ISS (occurs in spinal cord); IEA
- HOXB7 (homeobox B7): involved in, IEP PMID:2885844
- HOXD4 (homeobox D4): involved in, IEP PMID:2879245
- UTP25 (UTP25 small subunit processome component): involved in, IMP PMID:27657329
- WNT7B (Wnt family member 7B): involved in, ISS

Genes annotated directly: involved in, IEA (9):
HSD17B7, PKD2, ERCC2, MBD2, RAD23B, PDGFRB, POLE, CTNNB1, MBD3

Genes annotated directly: involved in, IBA (10):
ERCC3, GATA3, PBX1, PBX2, PBX3, PBX4, TEAD1, TEAD2, TEAD3, TEAD4

Further genes annotated to more specific terms (224):
BMP5, TGFBR2, CHRD, STRA6, MYO6, HIPK2, TBC1D23, NECTIN3, TAF10, MTHFD1L, PDZD7, RARRES2, LHX1, DNAAF19, DYNC2I1, CASP8, NIPBL, RYR2, HOXC11, LMO2, NDRG4, SOX15, PDGFRA, NEUROG1, HOXA4,
MEGF8, WNT5A, HOXC4, GATA4, RBPMS2, NES, HOXD9, HOXA11, FOLR1, MTHFD1, HAND1, THOC5, RBPJ, PKDCC, EPHB2, DVL1, TMIE, ASB2, TFAP2A, TGFB1, APLNR, PITX2, CRB2, ECE1, SOX9,
SIX2, TWIST1, KIT, ANKRD24, KMT2A, PLS1, KCNQ1, CLRN2, ZFPM1, NKX2-5, E2F7, FBN1, PDGFA, ZIC3, TPO, TCAP, NOTCH2, TFEB, ALDH1A3, HIPK1, HOXA1, WHRN, FOXN4, RPL10, FLT3LG,
SLC44A4, HOXC9, HEY1, WNT1, REST, TBX20, MESP1, HOXA9, FOXL2, MICAL2, NKX2-6, COBL, SMO, HES1, RARG, GLI2, DCANP1, TH, TNF, ATP6V1B1, PPIL1, HEY2, BBS4, TAL1, OTOP1,
STRC, ATP8A2, HOXD11, TCF21, TGFB2, KITLG, FOXE1, TBX3, SRF, IL3, VANGL2, DVL2, PLXNA4, BMP7, EN1, KDM2B, SH2B3, PAX2, SOX11, RARB, NPHP3, HSCB, SCT, ZIC1, IFT122,
SOX18, FZD5, TBX1, EDNRA, EDN1, PAX8, ENG, PCSK5, SOX17, POU3F4, NECTIN1, SHH, SOD1, FOXF1, EOMES, GSC, CDC40, TBX2, FUZ, VEGFA, NEUROD1, TBX18, NOTCH1, SALL1, SPARC,
HOXB9, PLK4, TIFAB, TTC39C, GCM1, CCDC39, MFAP5, ASCL2, EYA1, TMED2, EIF4A3, IHH, SETDB2, PPP1R35, MYO3A, TPRN, NOG, SOBP, CEP290, FBN2, EN2, DNAAF1, MFAP2, CDC42, BBS7,
IGF2, PRICKLE1, GLI3, TBX4, ID3, GGNBP2, OSR1, CXCL8, ALX1, BBS5, OSR2, MKKS, FOXH1, COL2A1, USH1C, HOXA3, DSCAML1, HOXB3, CCDC40, APELA, ATF4, MYO3B, ACVR1, PKD1, HOXD3,
PHACTR4, TGFBR1, PDGFB, CITED2, EFEMP1, WNT16, ID2, MEF2C, RBP4, FOXF2, HPN, BLOC1S2, E2F8, KDR, HOXB4, IRX5, RNF112, STIL, DLL1, ZNF568, CHD7, SIX1, PROX1, SIX3
